Organism: Rattus norvegicus
Source: Alliance of Genome Resources disease annotations
Evidence codes: IEA electronic annotation

Associated genes (1):
- Ror1 (receptor tyrosine kinase-like orphan receptor 1): implicated via orthology, IEA based on ROR1 (Hsa)

Disease: autosomal recessive nonsyndromic deafness 108
An autosomal recessive nonsyndromic deafness that has material basis in homozygous mutation in the ROR1 gene on chromosome 1p31.
Identifier: DOID:0080263
Synonyms: autosomal recessive deafness 108; DFNB108; HEARING LOSS, AUTOSOMAL RECESSIVE 108; ROR1-RELATED CONDITION
Parent terms: is a autosomal recessive nonsyndromic deafness
